Organism: Rattus norvegicus
Source: Gene Ontology annotations
Aspect: cellular component
Evidence codes: IEA electronic annotation; ISO sequence orthology; ISS sequence or structural similarity

Genes annotated directly (3):
- A1cf (APOBEC1 complementation factor): part of, ISS; ISO
- Apobec1: part of, ISO
- Rbm47 (RNA binding motif protein 47): part of, IEA; ISO

GO term: apolipoprotein B mRNA editing enzyme complex
Protein complex that mediates editing of the mRNA encoding apolipoprotein B; catalyzes the deamination of C to U (residue 6666 in the human mRNA). Contains a catalytic subunit, APOBEC-1, and other proteins (e.g. human ASP; rat ASP and KSRP).
Identifier: GO:0030895
Synonyms: apoB mRNA editing enzyme complex; APOBEC
Parent terms: is a mRNA editing complex; is a nuclear protein-containing complex
